Organism: Homo sapiens
Source: DSigDB
Evidence: kinase inhibitor profiling, FDA panel

Targets (138):
- STK3 (serine/threonine kinase 3): 0.0% of control activity at 10uM; Kd 990.0 nM
- FER (FER tyrosine kinase): 2.0% of control activity at 10uM; Kd 270.0 nM
- ACVR1 (activin A receptor type 1): 0.6% of control activity at 10uM; Kd 440.0 nM
- EPHA4 (EPH receptor A4): 6.0% of control activity at 10uM; Kd 360.0 nM
- MST1R (macrophage stimulating 1 receptor): 0.3% of control activity at 10uM; Kd 25.0 nM
- MAP3K7 (mitogen-activated protein kinase kinase kinase 7): 8.2% of control activity at 10uM
- RIPK4 (receptor interacting serine/threonine kinase 4): 8.2% of control activity at 10uM
- ROCK1 (Rho associated coiled-coil containing protein kinase 1): 4.0% of control activity at 10uM
- ULK2 (unc-51 like autophagy activating kinase 2): 4.7% of control activity at 10uM
- INSR (insulin receptor): 0.2% of control activity at 10uM; Kd 340.0 nM
- RIOK1 (RIO kinase 1): 3.4% of control activity at 10uM
- FYN (FYN proto-oncogene, Src family tyrosine kinase): 10.0% of control activity at 10uM
- RIPK2 (receptor interacting serine/threonine kinase 2): 11.0% of control activity at 10uM; Kd 900.0 nM
- MUSK (muscle associated receptor tyrosine kinase): 0.3% of control activity at 10uM; Kd 230.0 nM
- RPS6KB1 (ribosomal protein S6 kinase B1): 1.8% of control activity at 10uM; Kd 640.0 nM
- MAP4K1 (mitogen-activated protein kinase kinase kinase kinase 1): 4.6% of control activity at 10uM; Kd 39.0 nM
- PAK3 (p21 (RAC1) activated kinase 3): 5.8% of control activity at 10uM
- SRC (SRC proto-oncogene, non-receptor tyrosine kinase): 0.6% of control activity at 10uM; Kd 560.0 nM
- PIP4K2B (phosphatidylinositol-5-phosphate 4-kinase type 2 beta): 3.8% of control activity at 10uM
- EPHA3 (EPH receptor A3): 11.0% of control activity at 10uM; Kd 700.0 nM
- PRKD3 (protein kinase D3): 3.0% of control activity at 10uM; Kd 510.0 nM
- EPHA6 (EPH receptor A6): 0.7% of control activity at 10uM; Kd 65.0 nM
- CDKL2 (cyclin dependent kinase like 2): 5.4% of control activity at 10uM
- MAP3K12 (mitogen-activated protein kinase kinase kinase 12): 9.0% of control activity at 10uM; Kd 170.0 nM
- PRKAA1 (protein kinase AMP-activated catalytic subunit alpha 1): 8.0% of control activity at 10uM
- TGFBR1 (transforming growth factor beta receptor 1): 4.0% of control activity at 10uM; Kd 1000.0 nM
- MKNK2 (MAPK interacting serine/threonine kinase 2): 11.0% of control activity at 10uM
- ABL2 (ABL proto-oncogene 2, non-receptor tyrosine kinase): 0.9% of control activity at 10uM; Kd 460.0 nM
- NIM1K (NIM1 serine/threonine protein kinase): 12.0% of control activity at 10uM
- KIT (KIT proto-oncogene, receptor tyrosine kinase): 7.0% of control activity at 10uM; Kd 800.0 nM
- JAK2 (Janus kinase 2): 1.4% of control activity at 10uM; Kd 290.0 nM
- CAMKK2 (calcium/calmodulin dependent protein kinase kinase 2): 8.8% of control activity at 10uM
- EPHA1 (EPH receptor A1): 0.9% of control activity at 10uM; Kd 140.0 nM
- FES (FES proto-oncogene, tyrosine kinase): 2.7% of control activity at 10uM; Kd 450.0 nM
- TIE1 (tyrosine kinase with immunoglobulin like and EGF like domains 1): 4.4% of control activity at 10uM; Kd 110.0 nM
- COQ8B (coenzyme Q8B): 3.4% of control activity at 10uM
- MAP4K5 (mitogen-activated protein kinase kinase kinase kinase 5): 0.6% of control activity at 10uM; Kd 79.0 nM
- DDR2 (discoidin domain receptor tyrosine kinase 2): 0.0% of control activity at 10uM
- MAP3K3 (mitogen-activated protein kinase kinase kinase 3): 0.2% of control activity at 10uM; Kd 110.0 nM
- EPHA8 (EPH receptor A8): 0.2% of control activity at 10uM; Kd 280.0 nM
- DDR1 (discoidin domain receptor tyrosine kinase 1): 0.4% of control activity at 10uM; Kd 510.0 nM
- EPHA2 (EPH receptor A2): 1.5% of control activity at 10uM; Kd 100.0 nM
- FGR (FGR proto-oncogene, Src family tyrosine kinase): 6.8% of control activity at 10uM; Kd 670.0 nM
- NEK9 (NIMA related kinase 9): 6.2% of control activity at 10uM; Kd 790.0 nM
- STK10 (serine/threonine kinase 10): 0.0% of control activity at 10uM; Kd 44.0 nM
- ABL1 (ABL proto-oncogene 1, non-receptor tyrosine kinase): 0.1% of control activity at 10uM; 0.0% of control activity at 10uM; 1.6% of control activity at 10uM; 0.6% of control activity at 10uM
- PRKD2 (protein kinase D2): 3.3% of control activity at 10uM
- NTRK1 (neurotrophic receptor tyrosine kinase 1): 0.1% of control activity at 10uM; Kd 95.0 nM
- CDK7 (cyclin dependent kinase 7): 1.2% of control activity at 10uM; Kd 330.0 nM
- PIP5K1A (phosphatidylinositol-4-phosphate 5-kinase type 1 alpha): 0.1% of control activity at 10uM
- TYK2 (tyrosine kinase 2): 14.0% of control activity at 10uM; 2.3% of control activity at 10uM; Kd 210.0 nM
- CASK (calcium/calmodulin dependent serine protein kinase): 0.5% of control activity at 10uM; Kd 140.0 nM
- NUAK2 (NUAK family kinase 2): 5.5% of control activity at 10uM; Kd 120.0 nM
- HIPK4 (homeodomain interacting protein kinase 4): 15.0% of control activity at 10uM
- EPHB4 (EPH receptor B4): 4.8% of control activity at 10uM; Kd 570.0 nM
- FLT3 (fms related receptor tyrosine kinase 3): 6.8% of control activity at 10uM; 11.0% of control activity at 10uM; 5.6% of control activity at 10uM; 2.0% of control activity at 10uM
- ROS1 (ROS proto-oncogene 1, receptor tyrosine kinase): 1.1% of control activity at 10uM; Kd 4.1 nM
- SBK3 (SH3 domain binding kinase family member 3): 3.4% of control activity at 10uM; Kd 240.0 nM
- ALK (ALK receptor tyrosine kinase): 8.6% of control activity at 10uM; Kd 3.3 nM
- EPHA5 (EPH receptor A5): 1.8% of control activity at 10uM; Kd 1000.0 nM
- JAK3 (Janus kinase 3): 0.7% of control activity at 10uM; Kd 200.0 nM
- NTRK3 (neurotrophic receptor tyrosine kinase 3): 0.4% of control activity at 10uM; Kd 82.0 nM
- CDK11B (cyclin dependent kinase 11B): 0.1% of control activity at 10uM; Kd 760.0 nM
- PTK2 (protein tyrosine kinase 2): 0.0% of control activity at 10uM; Kd 310.0 nM
- ANKK1 (ankyrin repeat and kinase domain containing 1): 4.2% of control activity at 10uM; Kd 780.0 nM
- INSRR (insulin receptor related receptor): 0.3% of control activity at 10uM; Kd 600.0 nM
- MAP4K3 (mitogen-activated protein kinase kinase kinase kinase 3): 1.3% of control activity at 10uM; Kd 75.0 nM
- TNNI3K (TNNI3 interacting kinase): 2.4% of control activity at 10uM; Kd 110.0 nM
- SIK2 (salt inducible kinase 2): 12.0% of control activity at 10uM; Kd 200.0 nM
- ULK3 (unc-51 like kinase 3): 8.8% of control activity at 10uM
- NUAK1 (NUAK family kinase 1): 0.7% of control activity at 10uM
- CSF1R (colony stimulating factor 1 receptor): 0.2% of control activity at 10uM; Kd 210.0 nM
- RIPK1 (receptor interacting serine/threonine kinase 1): 5.0% of control activity at 10uM
- MET (MET proto-oncogene, receptor tyrosine kinase): 1.7% of control activity at 10uM; 6.2% of control activity at 10uM; 0.1% of control activity at 10uM; Kd 2.1 nM
- NEK7 (NIMA related kinase 7): 6.7% of control activity at 10uM
- AXL (AXL receptor tyrosine kinase): 5.3% of control activity at 10uM; Kd 7.8 nM
- DCLK2 (doublecortin like kinase 2): 1.2% of control activity at 10uM; Kd 370.0 nM
- NTRK2 (neurotrophic receptor tyrosine kinase 2): 0.2% of control activity at 10uM; Kd 37.0 nM
- JAK1 (Janus kinase 1): 0.5% of control activity at 10uM; 1.8% of control activity at 10uM; Kd 330.0 nM
- BMPR1B (bone morphogenetic protein receptor type 1B): 0.2% of control activity at 10uM; Kd 230.0 nM
- MARK3 (microtubule affinity regulating kinase 3): 7.2% of control activity at 10uM
- IRAK3 (interleukin 1 receptor associated kinase 3): 1.0% of control activity at 10uM; Kd 31.0 nM
- TESK1 (testis associated actin remodelling kinase 1): 3.4% of control activity at 10uM; Kd 380.0 nM
- LCK (LCK proto-oncogene, Src family tyrosine kinase): 0.2% of control activity at 10uM; Kd 30.0 nM
- TBK1 (TANK binding kinase 1): 8.7% of control activity at 10uM; Kd 690.0 nM
- TEK (TEK receptor tyrosine kinase): 1.0% of control activity at 10uM; Kd 270.0 nM
- GRK4 (G protein-coupled receptor kinase 4): 14.0% of control activity at 10uM
- PTK2B (protein tyrosine kinase 2 beta): 1.1% of control activity at 10uM; Kd 190.0 nM
- MAPK7 (mitogen-activated protein kinase 7): 0.1% of control activity at 10uM; Kd 510.0 nM
- TNK2 (tyrosine kinase non receptor 2): 2.8% of control activity at 10uM; Kd 760.0 nM
- MAP3K19 (mitogen-activated protein kinase kinase kinase 19): 2.4% of control activity at 10uM; Kd 980.0 nM
- SYK (spleen associated tyrosine kinase): 10.0% of control activity at 10uM
- DSTYK (dual serine/threonine and tyrosine protein kinase): 1.6% of control activity at 10uM; Kd 450.0 nM
- MERTK (MER proto-oncogene, tyrosine kinase): 2.1% of control activity at 10uM; Kd 3.6 nM
- PRKD1 (protein kinase D1): 2.4% of control activity at 10uM; Kd 990.0 nM
- SBK1 (SH3 domain binding kinase 1): 6.0% of control activity at 10uM
- RIOK3 (RIO kinase 3): 3.4% of control activity at 10uM
- TXK (TXK tyrosine kinase): 5.9% of control activity at 10uM; Kd 850.0 nM
- EPHA7 (EPH receptor A7): 0.3% of control activity at 10uM; Kd 470.0 nM
- EPHB1 (EPH receptor B1): 0.2% of control activity at 10uM; Kd 120.0 nM
- MAP4K2 (mitogen-activated protein kinase kinase kinase kinase 2): 0.0% of control activity at 10uM; Kd 80.0 nM
- IGF1R (insulin like growth factor 1 receptor): 0.9% of control activity at 10uM; Kd 780.0 nM
- IRAK1 (interleukin 1 receptor associated kinase 1): 0.0% of control activity at 10uM; Kd 49.0 nM
- AURKB (aurora kinase B): 0.3% of control activity at 10uM; Kd 76.0 nM
- TAOK2 (TAO kinase 2): 0.9% of control activity at 10uM; Kd 900.0 nM
- MAP3K2 (mitogen-activated protein kinase kinase kinase 2): 0.1% of control activity at 10uM; Kd 72.0 nM
- BMP2K (BMP2 inducible kinase): 0.5% of control activity at 10uM; Kd 740.0 nM
- LIMK1 (LIM domain kinase 1): 2.7% of control activity at 10uM; Kd 830.0 nM
- MAP3K1 (mitogen-activated protein kinase kinase kinase 1): 4.4% of control activity at 10uM
- AURKC (aurora kinase C): 3.4% of control activity at 10uM
- SRPK3 (SRSF protein kinase 3): 15.0% of control activity at 10uM
- YES1 (YES proto-oncogene 1, Src family tyrosine kinase): Kd 770.0 nM
- IKBKB (inhibitor of nuclear factor kappa B kinase subunit beta): 14.0% of control activity at 10uM
- STK35 (serine/threonine kinase 35): 3.2% of control activity at 10uM; Kd 610.0 nM
- MAP3K13 (mitogen-activated protein kinase kinase kinase 13): 10.0% of control activity at 10uM; Kd 230.0 nM
- TNK1 (tyrosine kinase non receptor 1): 7.1% of control activity at 10uM; Kd 320.0 nM
- ULK1 (unc-51 like autophagy activating kinase 1): 1.0% of control activity at 10uM; Kd 1000.0 nM
- ROCK2 (Rho associated coiled-coil containing protein kinase 2): 8.0% of control activity at 10uM
- FRK (fyn related Src family tyrosine kinase): 15.0% of control activity at 10uM
- BLK (BLK proto-oncogene, Src family tyrosine kinase): 1.2% of control activity at 10uM; Kd 110.0 nM
- DCLK1 (doublecortin like kinase 1): 2.0% of control activity at 10uM; Kd 330.0 nM
- TAOK3 (TAO kinase 3): 1.4% of control activity at 10uM; Kd 490.0 nM
- DYRK2 (dual specificity tyrosine phosphorylation regulated kinase 2): 9.6% of control activity at 10uM
- STK4 (serine/threonine kinase 4): 3.9% of control activity at 10uM; Kd 580.0 nM
- CDK11A (cyclin dependent kinase 11A): 0.4% of control activity at 10uM; Kd 420.0 nM
- IKBKE (inhibitor of nuclear factor kappa B kinase subunit epsilon): Kd 710.0 nM
- LYN (LYN proto-oncogene, Src family tyrosine kinase): 13.0% of control activity at 10uM; Kd 940.0 nM
- STK26 (serine/threonine kinase 26): 13.0% of control activity at 10uM
- TYRO3 (TYRO3 protein tyrosine kinase): 4.6% of control activity at 10uM; Kd 800.0 nM
- AURKA (aurora kinase A): 3.2% of control activity at 10uM; Kd 260.0 nM
- LTK (leukocyte receptor tyrosine kinase): 0.3% of control activity at 10uM; Kd 12.0 nM
- DMPK (DM1 protein kinase): 1.6% of control activity at 10uM
- ACVR1B (activin A receptor type 1B): 9.0% of control activity at 10uM; Kd 860.0 nM
- LIMK2 (LIM domain kinase 2): 4.6% of control activity at 10uM; Kd 690.0 nM
- PLK4 (polo like kinase 4): 0.1% of control activity at 10uM; Kd 60.0 nM
- EPHB6 (EPH receptor B6): 0.2% of control activity at 10uM; Kd 6.0 nM
- TAOK1 (TAO kinase 1): 1.2% of control activity at 10uM
- SLK (STE20 like kinase): 0.1% of control activity at 10uM; Kd 18.0 nM

Compound: Crizotinib
